FAM86JP (Homo sapiens): relations recorded in curated interaction databases

FAM86JP interacts with APEX1 (BioGRID) [PMID 28986522]; PPIB (IntAct/BioGRID) [PMID 30021884].